Disease: peroxisome biogenesis disorder 10A (Zellweger)
Species: Homo sapiens
Database: GenCC gene-disease validity submissions
Identifier: MONDO:0013948

Genes (1):
- PEX3 (peroxisomal biogenesis factor 3): moderate (autosomal recessive, Ambry Genetics); strong (autosomal recessive, Labcorp Genetics (formerly Invitae)) PMID:10871277 PMID:10942428; definitive (autosomal recessive, G2P)
